Organism: Dictyostelium discoideum
Source: Gene Ontology annotations
Aspect: biological process
Evidence codes: IBA biological aspect of ancestor; IEA electronic annotation

Genes annotated directly (3):
- adk (ATP:adenosine 5'-phosphotransferase): involved in, IEA
- aprt (adenine phosphoribosyltransferase): involved in, IBA; IEA
- DDB_G0287985 (hypothetical protein): involved in, IBA

GO term: AMP salvage
The chemical reactions and pathways resulting in the formation of adenosine monophosphate (AMP) from derivatives of it (either adenine, ADP or adenosine 3',5'-bisphosphate) without de novo synthesis.
Identifier: GO:0044209
Synonyms: adenosine monophosphate salvage; AMP biosynthetic process via salvage pathway
Parent terms: is a AMP biosynthetic process; is a purine ribonucleotide salvage
